Organism: Homo sapiens
Source: Rat Genome Database Pathway Ontology annotations
Evidence codes: ISS sequence or structural similarity

Genes annotated directly (2):
- AMD1 (adenosylmethionine decarboxylase 1): ISS PMID:10430362
- ODC1 (ornithine decarboxylase 1): ISS PMID:10430362

Further genes annotated to more specific terms (26):
- PNMT (phenylethanolamine N-methyltransferase)
- SMS (spermine synthase)
- BHMT (betaine--homocysteine S-methyltransferase)
- MAT2B (methionine adenosyltransferase 2 non-catalytic beta subunit)
- CHAT (choline O-acetyltransferase)
- SARDH (sarcosine dehydrogenase)
- SRM (spermidine synthase)
- MAT2A (methionine adenosyltransferase 2A)
- PAOX (polyamine oxidase)
- DBH (dopamine beta-hydroxylase)
- ACHE (acetylcholinesterase (Yt blood group))
- SMOX (spermine oxidase)
- TH (tyrosine hydroxylase)
- ALDH7A1 (aldehyde dehydrogenase 7 family member A1)
- PEMT (phosphatidylethanolamine N-methyltransferase)
- AHCY (adenosylhomocysteinase)
- OAZ1 (ornithine decarboxylase antizyme 1)
- QDPR (quinoid dihydropteridine reductase)
- MTR (5-methyltetrahydrofolate-homocysteine methyltransferase)
- DDC (dopa decarboxylase)
- CHDH (choline dehydrogenase)
- SLC18A2 (solute carrier family 18 member A2)
- OAZ2 (ornithine decarboxylase antizyme 2)
- AZIN1 (antizyme inhibitor 1)
- SAT1 (spermidine/spermine N1-acetyltransferase 1)
- OAZ3 (ornithine decarboxylase antizyme 3)

Pathway: biogenic amines and polyamines metabolic pathway
Those metabolic reactions involved in the synthesis, utilization and/or degradation of biogenic amines and polyamines. Important biogenic amines are histamine, serotonin and the catecholamines.  Spermidine and spermine are examples of important polyamines.
Identifier: PW:0000211
Parent terms: is a classic metabolic pathway
Child terms with annotated genes: choline metabolic pathway (11); polyamine metabolic pathway (13); catecholamine metabolic pathway (6); biogenic amine biosynthetic pathway (6)
